# Epyc

Organism: Mus musculus
Source: miEAA, miRTarBase mature

microRNAs (2):
mmu-miR-325-3p, mmu-miR-5119
